Glomerular Crescent MP:0011506
Mus musculus, Enrichr library MGI Mammalian Phenotype Level 4 2024

Set type: genes associated with a phenotype
Resource: http://www.informatics.jax.org/

Genes (18):
- C1qa (complement component 1, q subcomponent, alpha polypeptide)
- Wt1 (WT1 transcription factor)
- Cd1d1 (CD1d1 antigen)
- Bcl2l11 (BCL2 like 11)
- Nphs2 (nephrosis 2, podocin)
- Col4a3 (collagen, type IV, alpha 3)
- Serpine1 (serine (or cysteine) peptidase inhibitor, clade E, member 1)
- Ccr1 (C-C motif chemokine receptor 1)
- Kit (Kit proto-oncogene receptor tyrosine kinase)
- Gas6 (growth arrest specific 6)
- Tnfrsf13b (tumor necrosis factor receptor superfamily, member 13b)
- Magi2 (membrane associated guanylate kinase, WW and PDZ domain containing 2)
- Fas (Fas cell surface death receptor)
- Hmox1 (heme oxygenase 1)
- Col4a4 (collagen, type IV, alpha 4)
- Ncf2 (neutrophil cytosolic factor 2)
- Nfe2l2 (nuclear factor, erythroid derived 2, like 2)
- Fasl (Fas ligand)
